Transcription factor: TCF20 (transcription factor 20)
Species: Homo sapiens
Database: ChEA3 tissue library, fibroblast
Content: genes co-expressed with the factor in samples of this tissue

Co-expressed genes (300):
CHD8, MTOR, ZNF609, UBR5, CHD4, NSD1, GTPBP1, GTF3C1, LRBA, DDX17, HUWE1, GOLGA2P7, SMCR8, BRSK1, KDM5B, EEF2, KIF1B, ALMS1, STRN, EIF4B, SPTAN1, CELF1, RANBP2, KDM5C, PANK3,
CNOT1, SBF1, UBR4, MED13, KDM1A, SPTBN1, FBXL19, BIRC6, DYNC1H1, MATR3, ADGRL1, ROBO1, CRKL, HERC1, YBX1, PHF3, BTAF1, BCR, AFDN, SEPTIN3, EP300, SCAMP5, KIF1A, PUM1, PIP4K2B,
WDFY3, DHX9, PCDHAC1, LMTK2, DICER1, DDX6, PTPRS, ADAR, USP9X, PRKDC, FAT3, ANKRD17, AFF4, CHD6, AKAP8L, CLTC, XPR1, AMBRA1, RALGAPB, CERS6, HECTD1, CLASP2, MAPK8IP1, NUFIP2, FAM131B,
HECTD4, ZNF646, ATP8A1, DIDO1, KIF5C, NUP98, ANAPC1, HTT, SCAF8, LMTK3, YWHAG, EHMT2, SMG5, STRN4, DTX3, FBXW11, RMND5A, GRK3, POLR1A, SF3B1, SF3B3, RLIM, ZDBF2, MIB1, NUP205,
ARFGEF1, USP32, NAP1L2, FAM169A, PARD3, ICE1, ZFYVE9, CKAP5, BLTP1, PEG10, ARHGEF11, HNRNPU, HNRNPL, RLF, PRPF8, TBC1D16, VPS13D, GTF2I, TOP2B, UBQLN1, DENND11, TASOR2, ACACA, WDR82, CDK12,
RBM12, TAOK1, MTA2, CTNNB1, MEX3C, UTRN, ATF4, DDB1, TRAPPC10, DCLK1, PRRC2B, DYRK1A, NUP153, FOXK2, NRSN1, FAM171A2, CLASP1, BAHD1, ADAM22, ZZEF1, CDS1, REPS1, DMXL1, SENP3, KBTBD11,
LLGL1, TTBK1, RNF40, BLTP2, RAD23B, SUGP2, DDX24, HCFC1, IRF2BP1, YTHDC1, SMARCA5, CELSR3, ATXN1L, FEM1B, MFN2, XPO1, CDC42BPB, DOCK3, FKBP8, CRY2, SBF2, DIP2B, NELL2, HNRNPK, EXOC4,
AP3D1, WAC, WRNIP1, CACHD1, ZNF687, GLYR1, FAM53B, PPM1L, ADGRB2, SCRN1, EPB41, RBM15, ATXN7L3, LONP1, MAP3K10, KIDINS220, CSDE1, LAPTM4B, GCN1, EIF4H, FNBP1L, SFPQ, DDX23, PLCG1, DUSP8,
TRIM28, HERC2, ZNF532, PPFIA3, FOXK1, TAOK2, MDN1, ARVCF, HOMER1, GRIP1, ADNP2, CMTM4, KMT2A, SLAIN1, NEURL4, AP1G1, SLC23A2, URB1, CALM3, CLCN4, PRRC2A, BAG6, AMER1, NUMA1, GATAD2A,
NOP9, PITPNM1, AEN, SMCHD1, HIPK1, ADCY1, NBAS, XPO7, MGA, DHX30, UNC13B, GIGYF2, TRRAP, PODXL2, ECPAS, USP24, NRXN2, ARHGAP35, NONO, FAT1, ATF7IP, RCC2, RPRD1A, DUSP26, DLG4,
RNF220, CAND1, MARK2, CAMSAP1, SNRNP200, KRTAP5-2, DUSP16, CAPRIN1, SCAP, TRIP12, LDB1, MAPK8IP3, FAM168A, BRSK2, PIK3C2A, STK35, ANK2, ZMYM2, CA11, RNF169, MAZ, PHLPP1, ACIN1, IPO7, HSD17B4,
BRAF, APC, FBXO41, CHST11, ITPR1, SP4, SMARCD1, RC3H2, SPTBN2, ARHGAP32, NCKAP1, ENHO, TNKS, OGDHL, ZSWIM8, WNK1, MIA3, CYFIP2, CEP120, COL25A1, CEP192, ATRN, GBF1, THRA, R3HDM2P1
